Organism: Mus musculus
Source: MSigDB 2026.2.Mm, Mammalian Phenotype Ontology

Members (42):
Themis, Tlr7, Vav1, Sh2b3, Atm, Casp8, Ptpn6, Dock2, Lepr, Fas, Inpp5d, Fbxo7, Ctla4, Itk, Nckap1l, Tcf12, Zc3h12c, Itgb2, Ptpn22, Ctsl, Rasgrp1, Dicer1, Dclre1c, Dock8, Jak3,
Stk4, Ptprc, Tnfrsf9, Pnp, Xrcc5, Rorc, Stat1, Dck, Lig4, Ikzf1, Zap70, Lmbr1l, Rel, Prkdc, Diaph1, Il2rb, Rac2

Gene list: MP_INCREASED_EFFECTOR_MEMORY_CD4_POSITIVE_ALPHA_BETA_T_CELL_NUMBER
increased number of CD4-positive, alpha-beta memory T cells with the phenotype CCR7-negative, CD127-positive, CD45RO-positive, and CD25-negative
Exact source: MP:0010844
